Organism: Homo sapiens
Source: Harmonizome dataset GO Molecular Function Annotations 2015
Set type: molecular function

Genes (15):
TRMT5, METTL2A, METTL2B, METTL1, TRDMT1, NSUN2, TRMT1, TRMT61B, TRMT61A, TRMT2B, ALKBH8, WDR4, FTSJ1, TRMT13, TRMT1L

Gene set: trna methyltransferase activity
Catalysis of the transfer of a methyl group from a donor to a nucleoside residue in a tRNA molecule. (Gene Ontology, GO_0008175)
Link: http://amigo.geneontology.org/amigo/term/GO:0008175
